# Mood swings

Organism: Homo sapiens
Source: Enrichr library DisGeNET
Set type: genes associated with a disease
Resource: https://www.disgenet.org

Genes (99):
CCNF, PRKACA, TAF15, AIP, PLA2G6, SLC6A4, NDUFA10, UNC13A, EIF2B5, ELP1, PFN1, EIF2B4, ANG, CSTB, FTL, DDC, DGCR2, BCS1L, HNRNPA1, ARSA, DGCR8, NDUFA9, IGFALS, CUL4B, FIG4,
ATP1A3, DEAF1, VPS13A, MAP6, NDUFS7, SLC6A19, SPART, PON2, PRKAR1A, DCTN1, NPY, EIF2B3, NEK1, VAPB, LAS1L, UBQLN2, PON3, DGCR6, GNAS, EIF2B1, PREP, USP8, PDE11A, C19orf12, NDUFS4,
FUS, NDUFAF6, SLC39A4, MATR3, PRNP, COX15, CHCHD10, CASR, NDUFAF2, CFAP410, EPHA4, TREM2, HDAC8, ERBB4, VCP, PON1, ATXN2, NDUFS8, SOD1, TBX1, PPARGC1A, PGK1, COX10, POLG, OPTN,
PRPH, CTSF, CHMP2B, FOXRED1, NDUFA2, C9orf72, GNA11, MED12, NDUFS3, SDHA, TPH2, ESS2, NDUFA12, DAO, NTRK1, SQSTM1, GLE1, EIF2B2, NEFH, ZFYVE26, TARDBP, TBK1, LEPR, SURF1
